Organism: Homo sapiens
Source: Harmonizome dataset GO Biological Process Annotations 2015
Set type: biological process

Genes (7):
- DMRT1 (doublesex and mab-3 related transcription factor 1)
- HORMAD1 (HORMA domain containing 1)
- MSH2 (mutS homolog 2)
- PIWIL2 (piwi like RNA-mediated gene silencing 2)
- PRDM9 (PR/SET domain 9)
- UBE2B (ubiquitin conjugating enzyme E2 B)
- WEE2 (WEE2 oocyte meiosis inhibiting kinase)

Set: regulation of meiosis i
Any process that modulates the rate, frequency, or extent of meiosis I, a cell cycle process comprising the steps by which a cell progresses through the first phase of meiosis, in which cells divide and homologous chromosomes are paired and segregated from each other, producing two daughter cells. (Gene Ontology, GO_0060631)
Link: http://amigo.geneontology.org/amigo/term/GO:0060631
